Pathway: clathrin-dependent synaptic vesicle endocytosis
Species: Rattus norvegicus
Database: Rat Genome Database Pathway Ontology annotations
Description: Clathrin-dependent endocytosis is a major route for synaptic vesicle endocytosis.
Identifier: PW:0002432
Parent terms: is a synaptic vesicle endocytosis pathway
Child terms with annotated genes: altered clathrin-dependent synaptic vesicle endocytosis (2)
Evidence codes: ISO sequence orthology

Genes annotated directly (22):
- Sh3gl2 (SH3 domain containing GRB2 like 2, endophilin A1): ISO PMID:22763746
- Ap2m1 (adaptor related protein complex 2 subunit mu 1): ISO PMID:22763746
- Dnm1 (dynamin 1): ISO PMID:22763746
- Cltc (clathrin heavy chain): ISO PMID:22763746
- Itsn1 (intersectin 1): ISO PMID:22763746
- Sh3gl1 (SH3 domain containing GRB2 like 1, endophilin A2): ISO PMID:22763746
- Dnmbp (dynamin binding protein): ISO PMID:22763746
- Synj1 (synaptojanin 1): ISO PMID:22763746
- Epn1 (Epsin 1): ISO PMID:22763746
- Ap2b1 (adaptor related protein complex 2 subunit beta 1): ISO PMID:22763746
- Pip5k1c (phosphatidylinositol-4-phosphate 5-kinase type 1 gamma): ISO PMID:22763746
- Snap91 (synaptosome associated protein 91): ISO PMID:22763746
- Dnm3 (dynamin 3): ISO PMID:22763746
- Ap2a2 (adaptor related protein complex 2 subunit alpha 2): ISO PMID:22763746
- Dnajc6 (DnaJ heat shock protein family (Hsp40) member C6): ISO PMID:22763746
- Cltb (clathrin, light chain B): ISO PMID:22763746
- Hspa8 (heat shock protein family A (Hsp70) member 8): ISO PMID:22763746
- Eps15 (epidermal growth factor receptor pathway substrate 15): ISO PMID:22763746
- Clta (clathrin, light chain A): ISO PMID:22763746
- Ap2a1 (adaptor related protein complex 2 subunit alpha 1): ISO PMID:22763746
- Ap2s1 (adaptor related protein complex 2 subunit sigma 1): ISO PMID:22763746
- Sh3gl3 (SH3 domain containing GRB2 like 3, endophilin A3): ISO PMID:22763746
